PMC2975945__F4
Homo sapiens, Harmonizome dataset PFOCR Pathway Figure Associations 2023

Characterization of the Human Pancreatic Islet Proteome by Two-Dimensional LC/MS/MS (Pathway Figure Optical Character Recognition, )

Study: PMC2975945
Link: https://pfocr.wikipathways.org/figures/PMC2975945__F4.html
Set type: pathway

Genes (9):
- CD40 (CD40 molecule)
- LCK (LCK proto-oncogene, Src family tyrosine kinase)
- LTA (lymphotoxin alpha)
- LTBR (lymphotoxin beta receptor)
- NFIB (nuclear factor I B)
- REL (REL proto-oncogene, NF-kB subunit)
- RELB (RELB proto-oncogene, NF-kB subunit)
- TAB1 (TGF-beta activated kinase 1 (MAP3K7) binding protein 1)
- TIRAP (TIR domain containing adaptor protein)
